# Axoneme part

Organism: Homo sapiens
Source: Enrichr library Jensen COMPARTMENTS
Set type: proteins located in a subcellular compartment
Resource: http://compartments.jensenlab.org/

Genes (25):
ARFGEF2 ARL6 CEP162 CFAP100 CFAP206 CFAP73 DNAH1 DNAH17 DNAH2 DNAH3 DNAH5 DNAH7 DNAH8 DNAI1 DNAI2 DNALI1 DYNC2LI1 HYDIN NME8 ODAD1 RSPH4A SAXO1 SPAG16 SPAG17 WDPCP
